cellular response to growth factor stimulus (GO:0071363)
Danio rerio, FishEnrichr library GO Biological Process 2018

Set type: genes annotated to a Gene Ontology biological process

Genes (12):
ntrk3a, ntrk1, garem1, ntrk2a, ntrk3b, ntrk2b, mapkapk2a, hgfa, mapkapk2b, inpp5ka, inpp5kb, kdr
